notochord formation
Rattus norvegicus, Gene Ontology annotations

The formation of the notochord from the chordamesoderm. The notochord is composed of large cells packed within a firm connective tissue sheath and is found in all chordates at the ventral surface of the neural tube. In vertebrates, the notochord contributes to the vertebral column.

Identifier: GO:0014028
Parent terms: is a anatomical structure formation involved in morphogenesis; part of nervous system development; part of notochord morphogenesis
Aspect: biological process
Evidence codes: ISO sequence orthology

Genes annotated directly (4):
- Efna1 (ephrin A1): acts upstream of or within, ISO
- Tbxt (T-box transcription factor T): acts upstream of or within, ISO
- Crb2 (crumbs cell polarity complex component 2): involved in, ISO
- Epha2 (Eph receptor A2): acts upstream of or within, ISO
